GO term: Fc-gamma receptor signaling pathway
Species: Homo sapiens
Database: Gene Ontology annotations
Description: The series of molecular signals initiated by the binding of the Fc portion of immunoglobulin G (IgG) to an Fc-gamma receptor on the surface of a target cell, and ending with the regulation of a downstream cellular process, e.g. transcription. The Fc portion of an immunoglobulin is its C-terminal constant region.
Identifier: GO:0038094
Synonyms: Fc-gamma receptor signalling pathway
Parent terms: is a Fc receptor signaling pathway
Child terms with annotated genes: Fc-gamma receptor signaling pathway involved in phagocytosis (23)
Aspect: biological process
Evidence codes: IBA biological aspect of ancestor; IDA direct assay; IEA electronic annotation; IMP mutant phenotype

Genes annotated directly (7):
- FCGR2B (Fc gamma receptor IIb): involved in, IDA (part of phagocytosis) PMID:2142460
- FCGR1A (Fc gamma receptor Ia): involved in, IMP PMID:10556798
- CD247 (CD247 molecule): involved in, IDA PMID:8478617
- FCER1G (Fc epsilon receptor Ig): involved in, IBA
- FCGR3A (Fc gamma receptor IIIa): involved in, IDA PMID:23024279; IDA PMID:8478617
- CD33 (CD33 molecule): involved in, IDA PMID:10556798
- LCK (LCK proto-oncogene, Src family tyrosine kinase): involved in, IDA PMID:8478617

Genes annotated directly: involved in, IEA (4):
FCGR1BP, FCGR2A, FCGR2C, FCGR3B

Further genes annotated to more specific terms (23):
ABL1, FCER2, FGR, FYN, HCK, IFNG, LIMK1, LYN, MYO1G, NOS2, PAK1, PLA2G6, PLD2, PLPP4, PRKCD, PRKCE, PTK2, SRC, SYK, VAV1, VAV2, VAV3, YES1
